Organism: Homo sapiens
Source: DISEASES (Jensen lab), knowledge channel; confidence from 1 to 5

Genes annotated directly: confidence 4, UniProtKB-KW (8):
- APOA1 (apolipoprotein A1)
- APOB (apolipoprotein B)
- APOBR (apolipoprotein B receptor)
- LPA (lipoprotein(a))
- RSAD2 (radical S-adenosyl methionine domain containing 2)
- LDLRAP1 (low density lipoprotein receptor adaptor protein 1)
- CETP (cholesteryl ester transfer protein)
- ABCA1 (ATP binding cassette subfamily A member 1)

Term: arteriosclerotic cardiovascular disease
An arteriosclerosis that results in cardiovascular disease.
Identifier: DOID:2348
Synonyms: cardiovascular arteriosclerosis
Parent terms: is a arteriosclerosis
Child terms with annotated genes: atherosclerosis (8)
